X-linked Emery-Dreifuss muscular dystrophy 6
Rattus norvegicus, Alliance of Genome Resources disease annotations

An Emery-Dreifuss muscular dystrophy that has material basis in an X-linked recessive mutation of the FHL1 gene on chromosome Xq26.3.

Identifier: DOID:0070251
Synonyms: EDMD6; Emery-Dreifuss muscular dystrophy 6; X-Linked Myopathy with Postural Muscle Atrophy; XMPMA
Parent terms: is a X-linked recessive disease; is a Emery-Dreifuss muscular dystrophy
Evidence codes: IEA electronic annotation

Associated genes (1):
- Fhl1 (four and a half LIM domains 1): implicated via orthology, IEA based on FHL1 (Hsa)
